negative regulation of lipid biosynthetic process
Homo sapiens, Harmonizome dataset GO Biological Process Annotations 2025

Any process that stops, prevents, or reduces the frequency, rate or extent of the chemical reactions and pathways resulting in the formation of lipids. (Gene Ontology, GO_0051055)

Link: http://amigo.geneontology.org/amigo/term/GO:0051055
Set type: biological process
Association: gene-biological process associations from curated gene annotations
Measurement: association by literature curation

Genes (27):
- BMP5 (bone morphogenetic protein 5)
- UBR4 (ubiquitin protein ligase E3 component n-recognin 4)
- WDTC1 (WD and tetratricopeptide repeats 1)
- ERLIN1 (ER lipid raft associated 1)
- AKR1C3 (aldo-keto reductase family 1 member C3)
- APOC1 (apolipoprotein C1)
- ERLIN2 (ER lipid raft associated 2)
- APOC3 (apolipoprotein C3)
- PRMT3 (protein arginine methyltransferase 3)
- CEACAM1 (CEA cell adhesion molecule 1)
- DCAF5 (DDB1 and CUL4 associated factor 5)
- ACADL (acyl-CoA dehydrogenase long chain)
- ACADVL (acyl-CoA dehydrogenase very long chain)
- NR0B1 (nuclear receptor subfamily 0 group B member 1)
- ASXL3 (ASXL transcriptional regulator 3)
- TMX1 (thioredoxin related transmembrane protein 1)
- FBXW7 (F-box and WD repeat domain containing 7)
- BRCA1 (BRCA1 DNA repair associated)
- ABCA2 (ATP binding cassette subfamily A member 2)
- BMP2 (bone morphogenetic protein 2)
- KLHL25 (kelch like family member 25)
- APOE (apolipoprotein E)
- LOC102724428 (salt inducible kinase 1B (putative))
- SIRT1 (sirtuin 1)
- TRIB3 (tribbles pseudokinase 3)
- GPER1 (G protein-coupled estrogen receptor 1)
- WNT4 (Wnt family member 4)
